# MLXIPL

Organism: Homo sapiens
Source: miEAA, NPInter mature

microRNAs (4):
hsa-miR-2277-3p, hsa-miR-3186-3p, hsa-miR-612, hsa-miR-940
